Organism: Mus musculus
Source: Gene Ontology annotations
Aspect: biological process
Evidence codes: IEA electronic annotation; ISO sequence orthology; ISS sequence or structural similarity

Genes annotated directly (1):
- Clu (clusterin): involved in, ISS; IEA; ISO

GO term: regulation of neuronal signal transduction
Any process that modulates the frequency, rate or extent of neuronal signal transduction.
Identifier: GO:1902847
Parent terms: is a regulation of signal transduction
Regulates: regulates neuronal signal transduction
